Relations of Homo sapiens CATSPER4 in curated interaction databases, through Pathway Commons

CATSPER4 interacts with CCL4L1 (IntAct/BioGRID) [PMID 32296183]; CCL4L2 (IntAct/BioGRID) [PMID 32296183]; POTEF (IntAct/BioGRID) [PMID 28514442, 33961781]; SGF29 (IntAct/BioGRID) [PMID 26186194, 28514442, 33961781]; SLMAP (IntAct/BioGRID) [PMID 26186194, 28514442]; TRAF4 (IntAct/BioGRID) [PMID 26186194, 28514442, 33961781].